Organism: Homo sapiens
Source: DGIdb

Targets (5):
- CHRM2 (cholinergic receptor muscarinic 2): DTC
- CYP1A2 (cytochrome P450 family 1 subfamily A member 2): DTC
- CYP2C9 (cytochrome P450 family 2 subfamily C member 9): DTC
- CYP2D6 (cytochrome P450 family 2 subfamily D member 6 (gene/pseudogene)): DTC
- CYP3A4 (cytochrome P450 family 3 subfamily A member 4): DTC

Compound: ENDO-ATROPINE
